Set: PMC5723302-Data Sheet 3.xlsx-Sheet1-CAMK1D CAMK1D
Species: Homo sapiens
Database: Enrichr library Rummagene kinases
Study: PMC5723302
Set type: gene sets mined from supplementary tables of open-access papers
Resource: https://rummagene.com/

Genes (13):
- AP3D1 (adaptor related protein complex 3 subunit delta 1)
- DNAAF9 (dynein axonemal assembly factor 9)
- ELL (elongation factor for RNA polymerase II)
- ITPA (inosine triphosphatase)
- MTO1 (mitochondrial tRNA translation optimization 1)
- NOMO1 (NODAL modulator 1)
- NOMO2 (NODAL modulator 2)
- NOMO3 (NODAL modulator 3)
- PLD2 (phospholipase D2)
- RPL12 (ribosomal protein L12)
- SLC2A8 (solute carrier family 2 member 8)
- SNAPC1 (small nuclear RNA activating complex polypeptide 1)
- TIMM10 (translocase of inner mitochondrial membrane 10)
